microRNA set: EZH2
Species: Mus musculus
Database: miEAA, miRTarBase mature

microRNAs (1):
- mmu-let-7c-5p
